Gene set: phosphotransferase activity, alcohol group as acceptor (GO:0016773)
Species: Saccharomyces cerevisiae
Database: YeastEnrichr library GO Molecular Function 2018
Set type: genes annotated to a Gene Ontology molecular function

Genes (151):
CLB5, IME2, BCK1, ALK1, KIN2, KSS1, CAB5, VPS34, SAK1, YCK2, PHO85, KIN1, KSP1, HRR25, CTK1, SSN3, NRK1, TPT1, GAL3, SPS1, GUT1, CLB6, DBF2, YCK3, CKI1,
KIN82, EKI1, COQ8, RBK1, POS5, KCC4, CLB3, PRK1, IPK1, PKH3, RIO2, PKH2, MCK1, RIM15, HRK1, PBS2, STE11, FPK1, ISR1, ALK2, THI20, ARK1, YPK2, YAK1, THR1,
MEC1, CKA1, GAL1, TPK1, KIN28, PYK2, KNS1, CLN2, CDC5, MPS1, FUS3, VHS1, YEF1, RIM11, CLP1, GCN2, GRC3, RCK2, MKK1, CLB2, XKS1, PKP2, BUD17, TOR1, PKP1,
CDC28, ERG12, RCK1, SEC59, FRK1, CAB4, ARO1, TPK2, FMP48, ELM1, IKS1, RAD53, YDR248C, UTR1, SAT4, HSL1, MEK1, GIN4, YCK1, TPK3, SKM1, IPL1, MET14, TOS3, CLB4,
ATG1, SWE1, CLN3, YGK3, PTK1, CMK1, FMN1, CLN1, SLT2, PTK2, PSK1, MAD3, IRE1, THI6, CMK2, CAB1, DGK1, YPL150W, RIO1, HAL5, AKL1, PRR1, SNF1, STE20, BUB1,
YDR109C, CLA4, DAK1, BUD16, NNK1, DAK2, STT4, TEL1, TDA10, CDC19, THI22, SKY1, ADO1, PRR2, CDC15, DUN1, THI21, KIN4, HXK2, SKS1, PIK1, TDA1, KIN3, CLB1, SSK22,
HXK1
